Organism: Homo sapiens
Source: Enrichr library BioPlex 2017
Set type: proteins that physically interact with the named protein or belong to its complex
Resource: http://bioplex.hms.harvard.edu/

Genes (10):
- IL20RA (interleukin 20 receptor subunit alpha)
- DLK1 (delta like non-canonical Notch ligand 1)
- TNFRSF10B (TNF receptor superfamily member 10b)
- TMEM231 (transmembrane protein 231)
- RETREG1 (reticulophagy regulator 1)
- SLCO6A1 (solute carrier organic anion transporter family member 6A1)
- ENTPD7 (ectonucleoside triphosphate diphosphohydrolase 7)
- PCDHAC2 (protocadherin alpha subfamily C, 2)
- TNFRSF10A (TNF receptor superfamily member 10a)
- LYPD3 (LY6/PLAUR domain containing 3)

Gene set: LAPTM4B
